Organism: Rattus norvegicus
Source: Gene Ontology annotations
Aspect: biological process
Evidence codes: ISO sequence orthology

Genes annotated directly (1):
- Slc1a4 (solute carrier family 1 member 4): involved in, ISO

GO term: hydroxyproline transport
The directed movement of hydroxyproline into, out of or within a cell, or between cells, by means of some agent such as a transporter or pore.
Identifier: GO:0034589
Synonyms: 4-hydroxyproline transport
Parent terms: is a amino acid transport; is a carboxylic acid transport; is a modified amino acid transport
